Kinase: LRRK1 (leucine rich repeat kinase 1)
Species: Homo sapiens
Database: KEA3, STRING.bind library
Content: physical partners from STRING

Interacting proteins (230):
CUL4B, CARD11, YWHAQ, RAB5C, MAPK7, MAPK15, MAP3K1, PPP5D1P, PPP3CB, NCK2, TRAF3, TRAF1, TTN, RASL11B, NWD1, CYLD, YWHAB, FRAS1, TIE1, LRIT3, EIF4E1B, PIDD1, PPP2R5D, RAP2C, MAPK6,
MARK3, STAM, CARD10, MYO9B, PPP2CB, RASL12, MPP4, FRMPD2, MYO9A, FGFR3, YWHAE, YWHAG, PDGFRB, USH2A, CUL4A, PTK7, RIT1, RIT2, RAP2A, RNF151, RAP2B, TRAF2, RNF41, HMCN2, SH3GL3,
LRIT1, FADD, DIRAS1, LRRK2, EIF4E, KRAS, HSP90AB1, PDZRN4, MAGI3, PATJ, RXFP2, ARFGAP1, RAP1A, MYD88, MPP3, PDZRN3, BIRC6, CASKIN2, MAP3K2, PPP3CA, RASL10A, MRAS, KIT, MIB2, PPP5C,
ROBO1, PPP2CA, ZFYVE19, FLT4, MAPK3, RAB5A, VPS35, DLG3, PPP3CC, CSK, YWHAH, MAP3K19, MPP7, GRID2IP, PALS1, SGK3, APPL1, IGDCC3, CORIN, LGR5, RERGL, RAB5B, FGFR4, CUL3, INPPL1,
RASL11A, PDGFRA, DLG5, DIRAS3, ERBB3, RPGR, RRAD, MET, PPEF2, RBM25, RRAS, RERG, CUL5, BAG5, PPP1CA, CASK, MAPK14, RALB, ROBO3, NRAS, IKBKG, TRAF6, DLG4, ROBO4, RHEB,
PPP6C, RRAS2, IGSF9B, RALA, RBX1, RAP1B, DLG2, FLT1, PPEF1, RASL10B, GUK1, LGR6, MAP3K3, ERAS, POLR2G, PRPF40B, ERBB2, GAK, RHEBL1, MAPK11, A1BG-AS1, PPP4C, PPP1CC, REM1, PPP2R5B,
PPP2R5C, RAB12, ROBO2, DLG1, RYK, NTNG1, LGR4, PDZD2, KIF16B, TRAP1, REM2, MAP3K14, CACUL1, STYK1, MIB1, TRAF4, RNF7, ERBB4, LNX1, CSF1R, HSP90B1, DOCK4, LRGUK, SH3GL1, EGFR,
PALS2, SDK2, RNASEL, SFN, MPP2, MST1R, WDR38, HRAS, CARD14, APPL2, TEK, MAPK12, CPLANE2, GRB2, CUL1, TONSL, LY96, RPS27A, FGFRL1, KDR, PPP2R5A, CUL2, TRAF7, RASD1, RIPK4,
ZFYVE1, MAPK1, FGFR2, MPP1, HSP90AA1, SH3GL2, PPP1CB, CLIP4, RXFP1, PPP2R5E, MAPK4, GEM, TRAF5, MAPK13, CHMP3, RASD2, PKDCC, FGFR1, PDGFRL, HACE1, RET, IGF1, PDPK1, FLT3, NCK1,
HGS, YWHAZ, DIRAS2, PTPRQ, IGF2
